# Notch signaling pathway

Organism: Rattus norvegicus
Source: Wikipathways, Enrichment Map gene sets

Genes (34):
Aph1a, Crebbp, Ctbp1, Ctbp2, Dll3, Dll4, Dtx2, Dtx3, Dtx3l, Dtx4, Dvl1, Dvl2, Dvl3, Hdac1, Hes1, Hes5, Jag1, Jag2, Kat2a, Lfng, Maml1, Mfng, Ncor2, Ncstn, Notch1,
Notch2, Notch3, Notch4, Numb, Numbl, Psen1, Psen2, Rbpjl, Rfng

Identifier: WP517
